# CSRNP3 (cysteine and serine rich nuclear protein 3)

Organism: Homo sapiens
Source: ChEA3 tissue library, breast
Content: genes co-expressed with the factor in samples of this tissue

Co-expressed genes (300):
CHMP1B2P, GABRA1, OPRM1, TNR, ALLC, DNAH6, CNPY1, ATP10B, FREM1, CYP46A1, APOL4, CDC27P1, IL17RD, CCDC169, CTCFL, PROX1, FGF1, AC008072.1, ABCA9, AP002962.1, TBCK, DYNAP, CAPS2, HTN1, TOGARAM2,
CCDC171, CTD-2311M21.2, XKR7, ZNF519, GLIPR1L2, ABCB1, KCNV1, FGF13, TMC2, CORIN, ZNF471, TCAF2, RP11-574M7.1, CFAP69, EPPIN, OR11A1, EFCAB6, ANKRD20A19P, UGT8, STK33, FGL2, GADL1, CYB5R4, AF228730.8, RP11-749H20.3,
UNC13C, CECR7, DELEC1, TEX35, TBC1D32, C12orf60, ZNF717, ZSCAN30, ANKRD20A3P, ARHGAP15, TRDJ3, VIP, DKK4, ABCC9, FER, LRTM3, CNTNAP3B, TRDJ2, ZNF670-ZNF695, FBXO15, FOXD4L5, TNFRSF19, TMEM236, TRMT9B, PLEKHA5,
ADAM32, ERVW-1, NKD1, LCLAT1, MYOM3, TRDJ4, ANKRD20A8P, EYS, TPH2, TMEM45A, CCDC144A, LDHAL6CP, MYLK3, AL023806.1, KCNMB1, TECRL, RBMS3, RP11-484L7.2, RP11-241F15.3, ALG11, TMEM212, FSIP2, GALR1, UNC80, WTIP,
B4GALNT2, IMPG2, ARHGAP28, KCNH5, LECT2, SPTLC3, RP11-169L17.3, MCF2L2, HTN3, KLRD1, ZNF493, EFCAB3, SERPINI1, CCDC122, IGFL4, MRGPRG, CCDC30, TCTN1, ANKRD36BP2, FGGY, CDKL5, TMEM132B, TMEM182, POFUT3, PUS7L,
PGBD2, TIGD1, ROCK1P1, TMEM106B, RP11-153M7.3, CC2D2A, LINC02898, ZNF280D, PDZD9, LINC00680, SHPRH, SCN3B, INO80C, RP11-47I22.4, RGR, WDPCP, ITGA1, C4BPB, ODF2L, SNRPGP12, SULT1B1, SYT16, ACSM2A, PCDHA4, GOLGA8J,
FOXP2, RP11-448K10.1, KIAA2012, RP1-274L7.4, CCDC125, KDM7A, GYG2P1, C8orf34, GRAMD4P3, SRD5A1, KIR3DL2, ZNF445, ILDR2, UTS2B, FCRL5, KATNAL2, TPRXL, MTRFR, PXYLP1, XKR9, IQCF3, ZFPM2, PATE4, CMSS1, ASB3,
CCL25, RPS4XP5, CDH7, RP1L1, CLN5, SPATA6L, SHISA9, PARP15, RP11-536C10.3, ORC4, GABRB3, KCNA1, CCDC148, DNAH8, AKR1B15, ADCY2, ESRRG, DCC, TTC34, BCO2, ZNF562, DMD, SLFN12L, RP11-526A4.1, CACNB4,
CTNNA2, CABP1, ZNF37A, FBXL2, INTU, FAM228B, SPINK9, FAM241A, GRIP2, ZNF233, TRDC, RP11-455G16.1, USP33, ACSM2B, KPNA5, KLHL3, HIF3A, PGM5P2, CSPG4P12, FPGT-TNNI3K, ANKLE1, RP11-74M13.4, GSG1, MIPOL1, CDC27P3,
EFCAB12, MAB21L3, SYCP1, PPIP5K2, ZKSCAN3, FAM227A, RP11-313J2.1, POTEG, ZC3H11D, CT476828.20, MCOLN3, CSMD1, EFCAB5, DNAH9, ATP5F1AP10, ASPA, BLOC1S6, RP11-417J1.3, ZNF667, SLCO6A1, FRK, KCNE1, CDH8, C1QTNF9, C4orf36,
UGGT2, TEX9, MTCO3P39, SPP2, CHST6, BEST3, DUX4L19, GSDMA, ATP4B, MRGPRX2, CCT6B, USH2A, RGSL1, ENTREP2, ACOT11, SLC7A14, ZNF470, NOS1, ZNF264, ATXN3, LIPT1P1, AC006960.5, PRDM7, CYB5R5, CTD-2151A2.3,
THAP6, RP11-358N4.5, OLA1P3, PDE10A, SULT1C5P, SSBP2, PCDH15, CCDC90B, PPP5D1P, NUDT16L2P, AKAP6, ALG9, CHEK2P2, NPAP1, TMCO5A, GABRR3, COL19A1, PEAK1, REXO1L1P, CIBAR2, CTA-369K23.1, PWWP2AP1, PCSK5, HECW1, LHFPL5
